Organism: Mus musculus
Source: Mouse Genome Informatics, Mammalian Phenotype annotations of single-gene genotypes

Genes whose perturbation gives this phenotype (4):
- Eda (ectodysplasin-A): Eda<Ta>/Y PMID:15973734
- Edaradd (EDAR associated via death domain): Edaradd<cr>/Edaradd<cr> PMID:15973734
- Rora (RAR-related orphan receptor alpha): Rora<sg>/Rora<sg> PMID:16973978
- Scgb1a1 (secretoglobin, family 1A, member 1): Scgb1a1<tm1Brst>/Scgb1a1<tm1Brst> PMID:8897914

Further genes annotated to more specific terms (29):
9030622O22Rik C3ar1 Cd163 Cdk13 Cftr Cish Clca1 Crk Cxcr2 Dlx5 Fgf10 Fgfr2 Foxa2 Foxp3 Fpr2 Gmnc Gnptab Gsc Hoxa5 Il33 Il4ra Lpo Relb Sec23b Serpinb3a
Spdef Tacr1 Tfcp2l1 Tnfrsf11a

Phenotype: abnormal respiratory mucosa morphology
any structural anomaly of the mucous membrane lining the respiratory tract
Identifier: MP:0002277
Synonyms: abnormal respiratory mucosal morphology
Parent terms: is a abnormal respiratory epithelium morphology
Child terms with annotated genes: abnormal nasal mucosa morphology (13); abnormal laryngeal mucosa morphology (1); abnormal respiratory mucosa goblet cell morphology (19)
